Organism: Homo sapiens
Source: DGIdb

Targets (4):
- C1S (complement C1s): NCI
- CD40 (CD40 molecule): NCI
- CD59 (CD59 molecule (CD59 blood group)): NCI
- CXCL8 (C-X-C motif chemokine ligand 8): NCI

Compound: MANNOSE-BINDING LECTIN
